endomembrane system
Schizosaccharomyces pombe, Gene Ontology annotations

A collection of membranous structures involved in transport within the cell. The main components of the endomembrane system are endoplasmic reticulum, Golgi bodies, vesicles, cell membrane and nuclear envelope. Members of the endomembrane system pass materials through each other or though the use of vesicles.

Identifier: GO:0012505
Parent terms: is a cellular anatomical structure
Child terms with annotated genes: nuclear envelope (175); endosome (129); endoplasmic reticulum (563); Golgi apparatus (368); clathrin-coated pit (8); transport vesicle (31); retromer complex (5); nuclear outer membrane-endoplasmic reticulum membrane network (389); omegasome (1)
Aspect: cellular component
Further genes annotated only to more specific terms: 936
Evidence codes: IBA biological aspect of ancestor; IDA direct assay; IEA electronic annotation; NAS non-traceable author statement

Genes annotated directly (16):
- cdc42 (Rho family GTPase Cdc42): is active in, IDA PMID:25837586 | located in, IEA
- ftm2 (transmembrane helix domain-containing protein): is active in, IDA PMID:16823372
- ftm7 (transmembrane helix domain-containing protein): is active in, IDA PMID:16823372
- ogm1 (ER membrane protein O-mannosyltransferase Ogm1): is active in, IDA PMID:15809069
- ogm2 (protein O-mannosyltransferase Ogm2): is active in, IDA PMID:15809069
- ogm4 (ER membrane O-mannosyltransferase Ogm4): is active in, IDA PMID:15809069
- rav1 (RAVE complex subunit Rav1): located in, NAS PMID:18441123; IEA
- rav2 (RAVE complex subunit Rav2): located in, NAS PMID:18441123
- skp1 (SCF ubiquitin ligase complex subunit Skp1): located in, NAS PMID:18441123
- tlg1 (SNARE protein Tgl1): is active in, IBA | located in, IEA
- vps17 (retromer complex subunit Vps17): located in, NAS PMID:16622069
- vps26 (retromer complex arrestin related endocytic adaptor ubunit Vps26): located in, NAS PMID:16622069
- vps29 (retromer complex subunit Vps29): located in, NAS PMID:16622069
- vps35 (retromer complex subunit Vps35): located in, NAS PMID:16622069
- vps5 (retromer complex subunit Vps5): located in, NAS PMID:16622069
- ykt6 (SNARE protein Ykt6): is active in, IDA PMID:33788833

Genes annotated directly: located in, IEA (16):
- SPOM_SPAC23D3.13C (guanyl-nucleotide exchange factor)
- got1 (transport protein Got1)
- sft2 (transport protein Sft2)
- emc5 (protein Emc5)
- vps32 (ESCRT-III subunit protein Vps32)
- snx41 (sorting nexin Snx41)
- SPOM_SPCC613.03 (calcium ion binding protein)
- gea1 (guanyl-nucleotide exchange factor)
- pmr1 (P-type calcium transport ATPase Pmr1)
- did2 (ESCRT III complex subunit Did2)
- sec22 (SNARE protein Sec22)
- vps24 (ESCRT-III subunit protein VPS24)
- ent3 (ENTH/VHS domain-containing protein Ent3)
- mrl1 (cation-dependent mannose-6-phosphate cargo receptor)
- bet1 (SNARE protein Bet1)
- vps45 (vacuolar sorting protein Vps45)

Genes annotated directly: is active in, IBA (18):
alg2, dap1, dsc1, erj5, fsv1, hrd1, mlg1, pep12, psy1, ryh1, san1, sed5, sst1, tlg2, vph2, vsl1, ypt1, ypt5

Complexes and other annotated entities (2):
- RAVE complex: located in, NAS PMID:18441123
- Retromer complex: located in, NAS PMID:16622069
